# SLC39A8

Organism: Homo sapiens
Source: miEAA, NPInter mature

microRNAs (2):
- hsa-miR-331-3p
- hsa-miR-1306-3p
